Organism: Homo sapiens
Source: Harmonizome dataset GO Molecular Function Annotations 2023
Set type: molecular function
Association: gene-molecular function associations from curated gene annotations
Measurement: association by literature curation

Genes (11):
AKAP13, DUSP19, IQGAP1, KSR1, MAP2K1, MAP2K2, MAPK8IP1, MAPK8IP2, MAPK8IP3, SH3RF1, SPAG9

Set: MAP-kinase scaffold activity
The binding activity of a molecule that functions as a physical support for the assembly of a multiprotein mitogen-activated protein kinase (MAPK) complex. Binds multiple kinases of the MAPKKK cascade, and also upstream signaling proteins, permitting those molecules to function in a coordinated way. Bringing together multiple enzymes and their substrates enables the signal to be transduced quickly and efficiently. (Gene Ontology, GO_0005078)
Link: http://amigo.geneontology.org/amigo/term/GO:0005078
